# npax-4 (Paired domain-containing protein)

Organism: Caenorhabditis elegans
Source: GTRD 18.06
Method: at least one ChIP-seq meta-cluster of the factor in the promoter, -1000 to +100 bp from the transcription start site

Bound genes (18):
fld-1 T06C12.16 ZK994.t2 spcs-3 C46C2.8 sre-23 M02F4.t1 ears-2 ZK994.7 F32E10.10 uncp-18 T02E1.9 W03C9.9 ndua-2 ZK265.10 M02F4.t2 K12H4.5 dnj-29
